# GP2D LARGE INTESTINE

Organism: Homo sapiens
Source: Enrichr library Cancer Cell Line Encyclopedia
Set type: genes highly expressed in a cancer cell line relative to other lines
Resource: https://portals.broadinstitute.org/ccle/home

Genes (137):
- SORBS1 (sorbin and SH3 domain containing 1)
- OTUD3 (OTU deubiquitinase 3)
- CFAP92 (cilia and flagella associated protein 92 (putative))
- TUBAL3 (tubulin alpha like 3)
- SLC9A2 (solute carrier family 9 member A2)
- LRRC19 (leucine rich repeat containing 19)
- B4GALNT2 (beta-1,4-N-acetyl-galactosaminyltransferase 2 (SID blood group))
- PPIL6 (peptidylprolyl isomerase like 6)
- L1TD1 (LINE1 type transposase domain containing 1)
- ELOVL3 (ELOVL fatty acid elongase 3)
- ATP10B (ATPase phospholipid transporting 10B (putative))
- RTN4RL1 (reticulon 4 receptor like 1)
- TBC1D12 (TBC1 domain family member 12)
- SLC6A4 (solute carrier family 6 member 4)
- SHD (Src homology 2 domain containing transforming protein D)
- MYOM3 (myomesin 3)
- TFAP2E (transcription factor AP-2 epsilon)
- GDAP2 (ganglioside induced differentiation associated protein 2)
- LOC285501
- MUC6 (mucin 6, oligomeric mucus/gel-forming (gene/pseudogene))
- NAT2 (N-acetyltransferase 2)
- FGFBP2 (fibroblast growth factor binding protein 2)
- CLRN3 (clarin 3)
- SLC6A19 (solute carrier family 6 member 19)
- LOC653739
- ZAR1 (zygote arrest 1)
- LCN15 (lipocalin 15)
- LOC100506730 (uncharacterized LOC100506730)
- STYXL2 (serine/threonine/tyrosine interacting like 2)
- ZNF503-AS1 (ZNF503 antisense RNA 1)
- LOC100134361
- CDH17 (cadherin 17)
- SLC5A1 (solute carrier family 5 member 1)
- CDX2 (caudal type homeobox 2)
- FLJ32063
- PPP1R1B (protein phosphatase 1 regulatory inhibitor subunit 1B)
- PHETA1 (PH domain containing endocytic trafficking adaptor 1)
- MAMDC4 (MAM domain containing 4)
- SLC10A4 (solute carrier family 10 member 4)
- PCK1 (phosphoenolpyruvate carboxykinase 1)
- MLXIPL (MLX interacting protein like)
- NXPE1 (neurexophilin and PC-esterase domain family member 1)
- SLC51A (solute carrier family 51 member A)
- PIWIL1 (piwi like RNA-mediated gene silencing 1)
- SREBF1 (sterol regulatory element binding transcription factor 1)
- CKMT2 (creatine kinase, mitochondrial 2)
- LOC388780
- CEL (carboxyl ester lipase)
- AKAP14 (A-kinase anchoring protein 14)
- KCNV1 (potassium voltage-gated channel modifier subfamily V member 1)
- UGT2B17 (UDP glucuronosyltransferase family 2 member B17)
- CHST4 (carbohydrate sulfotransferase 4)
- IL33 (interleukin 33)
- LYG1 (lysozyme g1)
- LOC100506591
- RBP7 (retinol binding protein 7)
- PLA2G2A (phospholipase A2 group IIA)
- ATP6V1C2 (ATPase H+ transporting V1 subunit C2)
- ETV2 (ETS variant transcription factor 2)
- SAMD13 (sterile alpha motif domain containing 13)
- DYNLT2 (dynein light chain Tctex-type 2)
- C9orf152 (chromosome 9 open reading frame 152)
- PRDM5 (PR/SET domain 5)
- FCAMR (Fc alpha and mu receptor)
- LOC100289255
- LGALS4 (galectin 4)
- CASC2 (cancer susceptibility 2)
- CDX1 (caudal type homeobox 1)
- TUBBP5 (tubulin beta pseudogene 5)
- PRAP1 (proline rich acidic protein 1)
- STOX1 (storkhead box 1)
- XKRX (XK related X-linked)
- GAN (gigaxonin)
- SULT1B1 (sulfotransferase family 1B member 1)
- USF1 (upstream transcription factor 1)
- TPRXL (tetrapeptide repeat homeobox like (pseudogene))
- PDSS2 (decaprenyl diphosphate synthase subunit 2)
- ANKRD40CL (ANKRD40 C-terminal like)
- RASL11A (RAS like family 11 member A)
- LOC100505989
- VIL1 (villin 1)
- LOC100506373
- PHGR1 (proline, histidine and glycine rich 1)
- SCML4 (Scm polycomb group protein like 4)
- COQ7 (coenzyme Q7, hydroxylase)
- CCN6 (cellular communication network factor 6)
- BCKDHB (branched chain keto acid dehydrogenase E1 subunit beta)
- UGT2B15 (UDP glucuronosyltransferase family 2 member B15)
- ISM2 (isthmin 2)
- IFT54 (intraflagellar transport 54)
- SNHG28 (small nucleolar RNA host gene 28)
- PADI2 (peptidyl arginine deiminase 2)
- LOC285441
- GIPC2 (GIPC PDZ domain containing family member 2)
- RDH16 (retinol dehydrogenase 16)
- CDHR1 (cadherin related family member 1)
- GABRR1 (gamma-aminobutyric acid type A receptor subunit rho1)
- AXDND1 (axonemal dynein light chain domain containing 1)
- MYO15B (myosin XVB)
- KLK15 (kallikrein related peptidase 15)
- ZMYND12 (zinc finger MYND-type containing 12)
- TRABD2A (TraB domain containing 2A)
- PALD1 (phosphatase domain containing paladin 1)
- TIMP4 (TIMP metallopeptidase inhibitor 4)
- TEKT5 (tektin 5)
- ACSM3 (acyl-CoA synthetase medium chain family member 3)
- AMBP (alpha-1-microglobulin/bikunin precursor)
- SLC67A2 (solute carrier family 67 member 2)
- GPA33 (glycoprotein A33)
- SLC3A1 (solute carrier family 3 member 1)
- ZNF311 (zinc finger protein 311)
- TMEM31 (transmembrane protein 31)
- HNRNPL (heterogeneous nuclear ribonucleoprotein L)
- EXD1 (exonuclease 3'-5' domain containing 1)
- ALDH1L1 (aldehyde dehydrogenase 1 family member L1)
- HAAO (3-hydroxyanthranilate 3,4-dioxygenase)
- PANK1 (pantothenate kinase 1)
- KLK1 (kallikrein 1)
- LY6G6D (lymphocyte antigen 6 family member G6D)
- IPMK (inositol polyphosphate multikinase)
- SGK2 (serum/glucocorticoid regulated kinase 2)
- SBSPON (somatomedin B and thrombospondin type 1 domain containing)
- DAPK2 (death associated protein kinase 2)
- DYDC1 (DPY30 domain containing 1)
- ASCL2 (achaete-scute family bHLH transcription factor 2)
- GPR15LG (G protein-coupled receptor 15 ligand)
- H19 (H19 imprinted maternally expressed transcript)
- TDRD5 (tudor domain containing 5)
- SFI1 (SFI1 centrin binding protein)
- CWH43 (cell wall biogenesis 43 C-terminal homolog)
- HEPH (hephaestin)
- LRRC2 (leucine rich repeat containing 2)
- AIFM3 (AIF family member 3)
- CYP2W1 (cytochrome P450 family 2 subfamily W member 1)
- TTPA (alpha tocopherol transfer protein)
- GLB1L3 (galactosidase beta 1 like 3)
- GUCY2C (guanylate cyclase 2C)
